Set: PMC4546578-pone.0135958.s003.docx-0-2 Log Fold Down Regulated Genes In Microarray Of DLD-1 Cells Under Microgravity 3
Species: Homo sapiens
Database: Enrichr library Rummagene signatures
Study: PMC4546578
Set type: gene sets mined from supplementary tables of open-access papers
Resource: https://rummagene.com/

Labelled down (209):
ABHD11, ACAD9, ADRB1, AGPS, ANK3, ANKRD22, ANLN, ARHGAP11A, ARHGEF39, ASF1B, ASPM, ATAD2, ATAD5, ATPSCKMT, AURKB, BDH1, BIRC5, BLM, BRCA1, BUB1, BUB1B, CADPS, CAMK2D, CBX5, CCDC183,
CCNA2, CCNF, CD24, CDC45, CDC6, CDC7, CDCA2, CDCA7, CDK1, CENPA, CENPE, CENPI, CENPM, CENPO, CEP55, CEP72, CHEK1, CHRNA1, CHTF18, CIP2A, CKAP2, CKAP2L, CLDN2, CLSPN, CORO1A,
CSTF3, CTPS1, CXCL5, CXCL6, DDIAS, DEPDC1, DEPDC1B, DHFR, DHFR2, DIAPH3, DIDO1, DLGAP5, DNMT1, DSN1, DTL, DUT, E2F7, E2F8, EMG1, ERCC6L, ESCO2, ESPL1, EXO1, FANCA, FANCB,
FANCD2, FANCI, GINS1, GINS2, GINS4, GNE, GRSF1, GSPT1, HAUS5, HELLS, HJURP, HNRNPD, HOOK3, HOXA13, HPGD, HPSE, INF2, KATNAL1, KIF11, KIF14, KIF20B, KIF23, KIF2C, KIFC1, KIT,
KLF12, KNL1, KNTC1, LDAH, LEPR, LGR5, LRP8, MAML2, MCCC2, MCM10, MCM2, MCM3, MCM4, MCM7, MECR, MELK, MIS18BP1, MKI67, MSH2, MSMO1, MTHFD1, MTPAP, MYB, NCAPD3, NCAPG2,
NCAPH, NCBP1, NDC1, NEK2, NEMP1, NSD2, NSMCE4A, NUSAP1, OAS3, OLFML3, PARPBP, PCLAF, PCP4, PERP, PFAS, PHGR1, PHLDA1, PIF1, PIMREG, POGLUT3, POLA1, POLA2, POLE2, POLQ, POLR3K,
PPP1R9A, PRC1, PRKDC, PROM2, PRSS23, RAB26, RAD1, RAD51, RAD51AP1, RAD54L, RCCD1, RFC5, RFX5, RMI2, RNASEH2A, RRM2, RUVBL1, SGO2, SHCBP1, SKA3, SLC39A10, SLC4A7, SLC7A2, SMC2, SORBS1,
SPAG5, SPC24, SPC25, SRSF1, SRSF11, STIL, STMN1, STXBP6, TCF19, TEDC2, TIAM1, TICRR, TIMELESS, TK1, TMEM178A, TMPO, TMTC4, TOP2A, TRIM14, TRIM66, TRIOBP, TRIP13, TTF2, TYMS, UBASH3B,
UGT8, UHRF1, USP13, WDHD1, WDR76, WDR90, ZGRF1, ZNF367, ZWINT
